Organism: Rattus norvegicus
Source: Gene Ontology annotations
Aspect: biological process
Evidence codes: IBA biological aspect of ancestor; IDA direct assay; IEA electronic annotation; IEP expression pattern; ISO sequence orthology; ISS sequence or structural similarity; TAS traceable author statement

Genes annotated directly (46):
- Slc22a4 (solute carrier family 22 member 4): involved in, IEP PMID:19154956
- Mir27a (microRNA 27a): involved in, IEP PMID:30698333
- Gpat4 (glycerol-3-phosphate acyltransferase 4): acts upstream of or within, ISO | involved in, IEA; ISO
- Ncoa1 (nuclear receptor coactivator 1): involved in, IEP PMID:15946693
- Alas2 (5'-aminolevulinate synthase 2): involved in, IEP PMID:18255020
- Slc29a2 (solute carrier family 29 member 2): involved in, IEP PMID:19702690
- Foxb1 (forkhead box B1): involved in, ISO
- Atp7b (ATPase copper transporting beta): acts upstream of or within, ISO | involved in, IEP PMID:16741141; IEP PMID:28089327; IEA
- Zbtb7b (zinc finger and BTB domain containing 7B): involved in, IEA; ISO
- Ppara (peroxisome proliferator activated receptor alpha): involved in, IEP PMID:19154956
- Uprt (uracil phosphoribosyltransferase homolog): involved in, IEP PMID:1476792
- Pmch (pro-melanin-concentrating hormone): involved in, IEP PMID:14962080
- Cad (carbamoyl-phosphate synthetase 2, aspartate transcarbamylase, and dihydroorotase): involved in, IEP PMID:1476792
- Cyp27b1 (cytochrome P450, family 27, subfamily b, polypeptide 1): involved in, IEP PMID:8333523
- Abcb1b (ATP-binding cassette, sub-family B member 1B): involved in, IEP PMID:19702690
- Oxt (oxytocin/neurophysin I prepropeptide): involved in, TAS PMID:14624682
- Slc30a4 (solute carrier family 30 member 4): involved in, IEP PMID:14608047
- Src (SRC proto-oncogene, non-receptor tyrosine kinase): involved in, ISO
- Cp (ceruloplasmin): involved in, IEP PMID:28089327
- Csn2 (casein beta): involved in, IBA; ISO
- mt-Co2 (cytochrome c oxidase II, mitochondrial): involved in, IEP PMID:2557014
- Ncor1 (nuclear receptor co-repressor 1): involved in, IEP PMID:15946693
- Atp7a (ATPase copper transporting alpha): involved in, IEP PMID:16741141; IEA
- Aprt (adenine phosphoribosyl transferase): involved in, IDA PMID:2451510
- Hk2 (hexokinase 2): involved in, IEP PMID:10562464
- Cav1 (caveolin 1): acts upstream of negative effect, ISO
- Prl (prolactin): involved in, TAS PMID:11751614
- Muc4 (mucin 4, cell surface associated): involved in, IEP PMID:15499570
- Rplp0 (ribosomal protein lateral stalk subunit P0): involved in, IEP PMID:20863866
- Bcat2 (branched chain amino acid transaminase 2): involved in, IEP PMID:11171603; IEP PMID:11787736
- Abcb1a (ATP binding cassette subfamily B member 1A): involved in, IEP PMID:19702690
- Stat5a (signal transducer and activator of transcription 5A): acts upstream of or within, ISO | involved in, IEP PMID:7519723; IEP PMID:8584036
- Csn3 (casein kappa): acts upstream of or within, ISO | involved in, IBA; ISO
- Met (MET proto-oncogene, receptor tyrosine kinase): involved in, IEP PMID:7628535
- Cdo1 (cysteine dioxygenase type 1): involved in, IDA PMID:6509133
- Slc29a1 (solute carrier family 29 member 1): involved in, IEP PMID:19702690
- Erbb4 (erb-b2 receptor tyrosine kinase 4): involved in, ISS; ISO
- Dhodh (dihydroorotate dehydrogenase): involved in, IEP PMID:1476792
- Serpinc1 (serpin family C member 1): involved in, IEP PMID:22776112
- Umps (uridine monophosphate synthetase): involved in, IEP PMID:1476792
- Mtx1 (Metaxin 1): involved in, IEP PMID:19702690
- Got2 (glutamic-oxaloacetic transaminase 2): involved in, IEP PMID:28798692
- Ppat (phosphoribosyl pyrophosphate amidotransferase): involved in, IEP PMID:2451510
- Ncor2 (nuclear receptor co-repressor 2): involved in, IEP PMID:15946693
- Gc (vitamin D binding protein): involved in, IEP PMID:217634
- Mir222 (microRNA 222): involved in, IEP PMID:30698333

Genes annotated directly: acts upstream of or within, ISO (21):
- Afap1 (actin filament associated protein 1)
- Atp2b2 (ATPase plasma membrane Ca2+ transporting 2)
- Ccnd1 (cyclin D1)
- Chuk (component of inhibitor of nuclear factor kappa B kinase complex)
- Creb1 (cAMP responsive element binding protein 1)
- Csn1s1 (casein alpha s1)
- Eif2ak3 (eukaryotic translation initiation factor 2 alpha kinase 3)
- Ghrhr (growth hormone releasing hormone receptor)
- Hif1a (hypoxia inducible factor 1 subunit alpha)
- Kalrn (kalirin, RhoGEF kinase)
- Med1 (mediator complex subunit 1)
- Neurl1 (neuralized E3 ubiquitin protein ligase 1)
- Nme1 (NME/NM23 nucleoside diphosphate kinase 1)
- Prlr (prolactin receptor)
- Slc6a3 (solute carrier family 6 member 3)
- Socs2 (suppressor of cytokine signaling 2)
- Stat5b (signal transducer and activator of transcription 5B)
- Usf2 (upstream transcription factor 2, c-fos interacting)
- Vdr (vitamin D receptor)
- Vegfa (vascular endothelial growth factor A)
- Xdh (xanthine dehydrogenase)

Further genes annotated to more specific terms (2):
- Gja1 (gap junction protein, alpha 1)
- Oxtr (oxytocin receptor)

GO term: lactation
The regulated release of milk from the mammary glands and the period of time that a mother lactates to feed her young.
Identifier: GO:0007595
Synonyms: milk secretion
Parent terms: is a body fluid secretion; part of mammary gland development
Child terms with annotated genes: milk ejection reflex (2)
